Organism: Xenopus tropicalis
Source: Alliance of Genome Resources disease annotations
Evidence codes: IEA electronic annotation

Associated genes (1):
- iqsec2 (IQ motif and Sec7 domain 2): implicated via orthology, IEA based on IQSEC2 (Hsa)

Disease: X-linked neurodevelopmental disorder with poor or absent speech and behavioral abnormalities
A syndromic X-linked intellectual disability characterized by global developmental delay apparent from infancy, hypotonia with delayed walking or inability to walk, severe-to-profound intellectual disability with poor or absent speech, and early-onset epilepsy that has material basis in hemizygous or heterozygous mutation in the IQSEC2 gene on chromosome Xp11. Females may be less severely affected than males.
Identifier: DOID:0070698
Synonyms: NEDXSB
Parent terms: is a syndromic X-linked intellectual disability; is a X-linked dominant disease
